calcium ion export across plasma membrane
Xenopus tropicalis, Gene Ontology annotations

The directed movement of calcium ions from inside of a cell, across the plasma membrane and into the extracellular region.

Identifier: GO:1990034
Synonyms: calcium ion efflux from cell; calcium ion export from cell
Parent terms: is a calcium ion transmembrane transport; is a export across plasma membrane
Aspect: biological process
Evidence codes: IBA biological aspect of ancestor

Genes annotated directly: involved in, IBA (5):
slc8a3, slc35g1, slc8a1, slc8a2, LOC100487899
